# phosphatidylserine flippase activity

Organism: Candida albicans SC5314
Source: Gene Ontology annotations
Aspect: molecular function
Evidence codes: IMP mutant phenotype

Catalysis of the movement of phosphatidylserine from the exoplasmic to the cytosolic leaflet of a membrane, using energy from the hydrolysis of ATP.

Genes annotated directly (1):
- CDR3 (Cdr3p): enables, IMP PMID:11870854

Identifier: GO:0140346
Synonyms: phosphatidylserine flippase activity (exoplasmic to cytosolic leaflet)
Parent terms: is a aminophospholipid flippase activity; is a glycerophospholipid flippase activity
